Organism: Schizosaccharomyces pombe
Source: PomBase single-locus phenotype annotations

Genes whose perturbation gives this phenotype (6):
- grx2 (glutaredoxin Grx2): grx2delta (deletion, Substance quantification) PMID:20085751
- lon1 (Lon protease): lon1delta (deletion, Substance quantification) PMID:21354177
- zhf1 (ER zinc importer, CDF family, Zhf1): zhf1delta (deletion, Substance quantification) PMID:18637840
- zip2 (zinc transporter): zip2delta (deletion, Substance quantification) PMID:18637840
- zip3 (ZIP zinc transporter 1): zip3delta (deletion, Substance quantification) PMID:18637840
- zrt1 (high-affinity Zn(2+) transporter Zrt1): zrt1delta (deletion, Substance quantification) PMID:18637840

Phenotype: normal cellular iron level
A cell phenotype observed in the vegetative growth phase of the life cycle in which the amount of iron ion measured in a cell is normal (i.e. indistinguishable from wild type).
Identifier: FYPO:0001537
Synonyms: normal cellular iron ion level; normal cellular iron level during vegetative growth
Parent terms: is a normal level of substance in cell during vegetative growth
